Gene set: Mesocardia MP:0000650
Species: Mus musculus
Database: Enrichr library MGI Mammalian Phenotype Level 4 2024
Set type: genes associated with a phenotype
Resource: http://www.informatics.jax.org/

Genes (19):
- Mgrn1 (mahogunin, ring finger 1)
- Megf8 (multiple EGF-like-domains 8)
- Lama5 (laminin, alpha 5)
- Cited2 (Cbp/p300-interacting transactivator, with Glu/Asp-rich carboxy-terminal domain, 2)
- Nat8 (N-acetyltransferase 8 (GCN5-related))
- Pkd2 (polycystin 2, transient receptor potential cation channel)
- Odad2 (outer dynein arm docking complex subunit 2)
- Zic2 (zinc finger protein of the cerebellum 2)
- Pierce1 (piercer of microtubule wall 1)
- Dnah5 (dynein, axonemal, heavy chain 5)
- Cfc1 (cryptic, EGF-CFC family member 1)
- Rfx3 (regulatory factor X, 3 (influences HLA class II expression))
- Tbc1d32 (TBC1 domain family, member 32)
- Mosmo (modulator of smoothened)
- Dnah11 (dynein, axonemal, heavy chain 11)
- Psme4 (proteasome (prosome, macropain) activator subunit 4)
- Pcsk5 (proprotein convertase subtilisin/kexin type 5)
- Acvr2b (activin receptor IIB)
- Foxh1 (forkhead box H1)
